Organism: Homo sapiens
Source: Harmonizome dataset CTD Gene-Chemical Interactions
Set type: chemical
Association: gene-chemical associations by manual literature curation
Measurement: association by literature curation

Genes (7):
- CASP3 (caspase 3)
- CASP9 (caspase 9)
- CDKN1A (cyclin dependent kinase inhibitor 1A)
- CYCS (cytochrome c, somatic)
- HRH1 (histamine receptor H1)
- SOD1 (superoxide dismutase 1)
- TP53 (tumor protein p53)

Gene list: 2-(2-aminoethyl)pyridine
Link: http://ctdbase.org/detail.go?type=chem&acc=C006183
